# Vitamin B6 dependent and responsive disorders

Organism: Homo sapiens
Source: Harmonizome dataset WikiPathways Pathways 2024
Set type: pathway
Association: protein-pathway associations from curated pathways
Measurement: association by literature curation

Genes (7):
ALDH7A1 ALPI PLPBP PNPO PIGV PDXK ALPL

Link: https://www.wikipathways.org/pathways/WP4228.html
